Organism: Mus musculus (genes given as human orthologs)
Source: Harmonizome dataset MPO Gene-Phenotype Associations
Set type: phenotype
Association: gene-phenotype associations from phenotyping studies of knockout mice
Measurement: association by various assays depending on phenotype

Genes (14):
- ANGPT2 (angiopoietin 2)
- CHUK (component of inhibitor of nuclear factor kappa B kinase complex)
- FGF10 (fibroblast growth factor 10)
- FGFR2 (fibroblast growth factor receptor 2)
- HR (HR lysine demethylase and nuclear receptor corepressor)
- IGF1R (insulin like growth factor 1 receptor)
- KRT10 (keratin 10)
- LORICRIN (loricrin cornified envelope precursor protein)
- RAPGEF2 (Rap guanine nucleotide exchange factor 2)
- RXRA (retinoid X receptor alpha)
- RYR1 (ryanodine receptor 1)
- SPEN (spen family transcriptional repressor)
- TP63 (tumor protein p63)
- TRAF6 (TNF receptor associated factor 6)

Gene set: translucent skin
An abnormally increased ability of the skin to permit light to pass through (translucency) such that subcutaneous structures such as veins display an increased degree of visibility. (Human Phenotype Ontology, HP_0010648)
Link: http://www.informatics.jax.org/searches/Phat.cgi?id=MP:0001201
